Organism: Homo sapiens
Source: miEAA, miRWalk GO mature

microRNAs (31):
hsa-let-7b-5p, hsa-miR-1-3p, hsa-miR-106b-5p, hsa-miR-10a-5p, hsa-miR-122-5p, hsa-miR-124-3p, hsa-miR-125a-5p, hsa-miR-130b-5p, hsa-miR-138-5p, hsa-miR-149-5p, hsa-miR-151a-5p, hsa-miR-155-5p, hsa-miR-15b-5p, hsa-miR-16-5p, hsa-miR-182-5p, hsa-miR-192-5p, hsa-miR-193b-3p, hsa-miR-215-5p, hsa-miR-25-3p, hsa-miR-26a-5p, hsa-miR-26b-5p, hsa-miR-296-3p, hsa-miR-30a-5p, hsa-miR-30c-5p, hsa-miR-320a-3p,
hsa-miR-324-3p, hsa-miR-615-3p, hsa-miR-744-5p, hsa-miR-877-5p, hsa-miR-92a-3p, hsa-miR-98-5p

microRNA set: GO0051085 chaperone mediated protein folding requiring cofactor
